Organism: Rattus norvegicus
Source: Alliance of Genome Resources disease annotations
Evidence codes: IEA electronic annotation

Associated genes (1):
- Sptlc1 (serine palmitoyltransferase, long chain base subunit 1): implicated via orthology, IEA based on LCB1 (Sce), SPTLC1 (Hsa), Spt-I (Dme)

Disease: hereditary sensory and autonomic neuropathy type 1A
A hereditary sensory and autonomic neuropathy type 1 characterized by onset of sensorimotor axonal neuropathy in the first or second decades of life that has material basis in heterozygous mutation in the SPTLC1 gene on chromosome 9q22.
Identifier: DOID:0070152
Synonyms: hereditary sensory and autonomic neuropathy, type IA; hereditary sensory and autonomic neuropathy type IA, severe; hereditary sensory and autonomic neuropathy type I, severe; hereditary sensory neuropathy type 1A; hereditary sensory neuropathy type IA; hereditary sensory radicular neuropathy, autosomal dominant, type 1A
Parent terms: is a hereditary sensory and autonomic neuropathy type 1
